# positive regulation of DNA metabolic process

Organism: Homo sapiens
Source: Harmonizome dataset GO Biological Process Annotations 2023
Set type: biological process
Association: gene-biological process associations from curated gene annotations
Measurement: association by literature curation

Any process that activates or increases the frequency, rate or extent of the chemical reactions and pathways involving DNA. (Gene Ontology, GO_0051054)

Genes (109):
A1CF, ABRAXAS1, ACD, ACTL6A, ACTR5, ACTR8, APLF, APOBEC1, ATAD5, ATRX, BABAM1, BABAM2, BAZ1A, BCAR3, BRCA1, BRPF3, CCDC117, CDT1, CEBPG, CTC1, DEPDC1B, DHX36, DHX9, DNA2, DNMT3L,
EGF, EGFR, ERCC6, EREG, EYA1, EYA2, EYA3, EYA4, FAF1, FGF10, FGF2, FGFR4, GINS1, GINS2, GINS3, GINS4, GLI1, GLI2, GNL3, H2AX, HGF, HMGB1, HNRNPAB, INO80, INO80B,
INO80C, INO80D, INO80E, KAT7, LOC101929977, MCRS1, MECP2, MRE11, MYC, NBN, NFRKB, NPAS2, NPM2, OTUD4, PARP3, PCNA, PDGFB, PDGFRB, PML, POT1, PPP1R10, PRIM2, PRKD2, RAD50, RAD51,
RGCC, RNF168, RNF8, RPS3, RTEL1, RUVBL1, RUVBL2, SIRT1, SIRT6, SLX4, SMARCA5, SMCHD1, SMOC2, STON1, STPG4, TERF1, TERF2, TERF2IP, TFPT, TIGAR, TINF2, TMEM161A, TOX, TRIM28, UBE2N,
UCHL5, UIMC1, USP7, USP9X, WRAP53, WRN, WT1, YY1, ZCWPW1

Link: http://amigo.geneontology.org/amigo/term/GO_0051054
